# NR2F2 (nuclear receptor subfamily 2 group F member 2)

Organism: Homo sapiens
Source: ChEA3 tissue library, osteoblast
Content: genes co-expressed with the factor in samples of this tissue

Co-expressed genes (300):
PRAG1, SPEG, HSPB6, ASAP1, TINAGL1, OXTR, A2M, DVL3, AFF3, SAMD14, TP53I11, ZSWIM4, FAM222B, TEX2, SLFNL1, HSPB1, MICAL1, SERTAD4, SLC26A10P, FOXS1, PRR15, FILIP1L, RNF207, STAG3L1, RAB9B,
SEMA4G, AHDC1, LRFN3, ADGRF5, PIP5K1C, PLXND1, PCYOX1L, MAP6, TRO, EHD2, ARGLU1, CCR10, H3C9P, SRRM1, CTF1, KCND1, ARHGAP29, MLXIP, IRAG1, PEAR1, RP11-262D11.2, GABBR1, DDR1, PPAN-P2RY11, ZFAND3,
SMARCD3, ARHGEF17, NLGN2, FNBP1L, PBX2, NPM1P31, CDV3, NXPH3, SLC4A3, ATN1, RPL23AP29, RTL8C, KIFC2, TIAL1, GNB3, MBOAT7, F2R, MYPOP, LDLRAD2, NOL4L, BICRA, FTH1P12, USP20, MOB3B, PDLIM7,
PIAS3, FRMD4A, MUC1, PCDH7, LRCH4, INPPL1, SEPTIN8, NAP1L5, TPM2, TEN1-CDK3, SLC22A17, C19orf18, ARHGEF7, RP11-644F5.10, RRAS, NXF3, MYH10, EVI5L, NECTIN2, ASPDH, SHISA6, KLHL38, SYNPO2, NCOR2, TCF7L1,
LL0XNC01-39B3.1, PLEKHG2, CDH24, POLRMTP1, INPP5F, AL034550.1, HAS3, FAM43A, ZNRF2P1, HIF1A, TERF2IP, PPP1R14A, HIC1, ZER1, HSPB8, CHCHD4P3, IFFO2, GAPDHP69, PTGIR, TAPBP, LENG8, MINK1, AC234582.1, PACS1, CTIF,
MMP25, CX3CL1, DCBLD1, RBPMS, ARHGEF25, HDAC7, MTERF2, CCDC136, PGGHG, ATP2B3, ADAMTS12, RP11-20O24.4, AGER, PLPP5, AP000619.5, CACNB3, CACNA1H, MBD1, ATXN2, CLASP1, LMOD1, LTBP3, RP11-302B13.1, INHA, ZNF865,
EEF1A1P12, CDH6, TMEM8B, COL4A5, MYADM, TMEM175, CITED2, ARMC12, MSL1, MEF2D, CBARP, PNISR, CARM1LP, ZC3H7A, SCUBE3, TAF4, GP1BA, IL4, NBEA, FAM50B, GLI2, TMEM259, ZNF362, POFUT2, DMPK,
RP11-411B6.6, NXPE3, DCAF5, GDPD3, KRT18P66, RASGRP2, DMD, PGRMC2, ZYX, CAV2, ZFC3H1, TRIM46, LRRC4B, MGRN1, PHKA2, PRSS12, RP11-460N11.2, PTPRJ, MSNP1, SS18, MNT, TNFRSF25, EBF2, TRPC4, THSD7B,
ITIH3, UBE2E2, PRPH2, RP11-339B21.8, ADHFE1, GPR173, ASB16, POGLUT2, GGA3, MST1P2, RNF44, TM9SF4, CCNL2, CCNI2, CLIP3, NPEPL1, RP11-261C10.7, RP11-146N23.1, AKAP17A, BRD4, RARB, TRIM62, HNRNPCP6, DUSP8P5, SCARF2,
PLA2G4B, CCDC120, TSPAN5, PHF12, TBC1D20, LRCH2, BAZ2A, NRBP2, C1QTNF12, RASSF4, GJA5, KHDRBS3, NPEPPS, SH3BP2, ITGA4, CELSR2, SRRM2, RP11-384K6.6, DBH, TRIP10, IZUMO4, TGFB2, PRPF39, MTCO1P24, TTYH3,
ANO3, HGFAC, LPAR2, CLK2, RDH5, AC010091.1, F2RL2, N4BP1, KLHL4, MEIS2, EEF1A1P13, KLHL5, RPS26P13, HMGN2P25, CAMTA2, ALG2, GSDMB, PPIL2, EPHA2, IGFBP7, RNF150, ZNF251, CT83, VCX3B, HRC,
IRAG2, NPM1P12, MTND6P3, RP6-218J18.2, RP11-30P6.1, NTN5, PALLD, MTA1, EEF1A1P22, CACNA2D2, MFGE8, ATF6B, AGRN, PLAGL1, PRRT1, GBP1, AC005776.1, RP11-436H11.1, ZRANB2, TMEM25, ADCY6, RP5-1187M17.10, TNFRSF1A, RP11-439I14.1, ZNF579
